UDP-alpha-D-glucose metabolic process
Dictyostelium discoideum, Gene Ontology annotations

The chemical reactions and pathways involving UDP-alpha-D-glucose, a substance composed of alpha-D-glucose in glycosidic linkage with uridine diphosphate.

Identifier: GO:0006011
Synonyms: UDP-glucose metabolism
Parent terms: is a nucleotide-sugar metabolic process
Child terms with annotated genes: UDP-glucosylation (1)
Aspect: biological process
Evidence codes: IBA biological aspect of ancestor; IEA electronic annotation

Genes annotated directly (2):
- ugpB (UDP-glucose pyrophosphorylase 2): involved in, IEA; IBA
- uppA (UDP-glucose pyrophosphorylase): involved in, IEA; IBA

Further genes annotated to more specific terms (1):
ggtA
